# PMC2811231__F7

Organism: Homo sapiens
Source: Harmonizome dataset PFOCR Pathway Figure Associations 2023
Set type: pathway

Gene program of neutrophil recruitment and tissue injury based on gene expression and in vitro data (Pathway Figure Optical Character Recognition, )

Genes (22):
ALOX5 B4GALT1 CD44 CSF2 CYP19A1 FCAR FPR1 FUT7 G6PC1 ICAM1 IL1R1 IRAK1 LTB4R MYD88 NDST1 PLAUR PTGER3 PTGES PTGIR PTGS2 TLR2 TNFAIP6

Study: PMC2811231
Link: https://pfocr.wikipathways.org/figures/PMC2811231__F7.html
